# Breast_Lin09_24genes

Organism: Homo sapiens
Source: GeneSigDB
Tissue: Breast
Study organism: Human
Platform: affy_U133A
Source paper: PMID 19695104, AF1-51

Additional File 1-5. A list of genes corresponding to certain breast cancer related pathways;Cell Cycle: G2/M Checkpoint 

Genes (21):
ATR BRCA1 CCNB1 CDC34 CDK1 CDKN1A CDKN2D CHEK1 CHEK2 EP300 GADD45A MDM2 MYT1 PLK1 PRKDC RASGRF1 RPS6KA1 TP53 WEE1 YWHAH YWHAQ
